NCOA3 (nuclear receptor coactivator 3)
Homo sapiens, ChEA3 tissue library, pancreas

Content: genes co-expressed with the factor in samples of this tissue

Co-expressed genes (300):
ELK4, EPS15, KAT6A, VCPIP1, ASXL2, KLF12, USP32, USP25, FCHSD2, NCOA2, CNOT6L, PUM2, ERBIN, STRN, TASOR, DTX3L, ZCCHC2, BICRAL, RAB6A, KAT2B, ZNF41, DOCK10, RAPGEF6, JAK2, PPP3R1,
ZBTB44, PHC3, TAF1, PRKD3, RB1, FAM13B, SLAIN2, UBR2, ASAP1, TLK1, EIF4E3, NIN, TAOK1, CSNK1G3, ETV3, SETX, VWA8, ARHGEF12, CYRIA, GIT2, RNF111, AKT3, NFATC3, PIK3CA, EXOC6B,
EMSY, WNK1, WDR44, RAB8B, LIN54, SMARCA5, VAV3, GPATCH11, RP11-438J1.1, SIN3A, MED13, RABEP1, BMP2K, AC013264.1, RABGAP1, TCP11L2, MSL2, FCHO2, RP11-717K11.2, RHBDD1, RC3H2, RBL2, RNF20, TLR1, DENND4A,
BRWD3, SOS1, KDM1B, PCMTD1, ZC3HAV1, KDM7A, NCOA4, RASGRP1, AKAP10, PTPRJ, SOS2, FAM117B, ARHGEF3, SWT1, PICALM, SSH2, AP4E1, AGTPBP1, PIKFYVE, CDC42SE2, ARNT, LRBA, EPB41, PALM2AKAP2, DDX6,
ARFGEF1, ATF2, NSFP1, MBNL1, TBCEL, ZEB2, LYST, CRNKL1, STK4, STAG1, PPP2R5C, TENT5C, TAB3, TRAPPC10, PRKCH, CDYL2, CREB1, EEIG2, SAMD3, ACAP2, MYCBP2, SLC2A3P1, NUP50, LRCH1, XRN1,
MIER1, PRKCQ, MTMR10, CD300LB, ARHGEF6, NLK, PIK3CG, ZEB1, TPP2, PHKB, CEP120, IFIH1, ANKRD17, DOK2, LRRK2, PARP8, MARCHF1, TUT7, BCL2, MBNL3, ELF1, PIP4K2A, DCAF1, L3MBTL3, TRAPPC11,
CYBB, HELZ, CNST, RAB2B, R3HDM1, MBD2, PDS5B, EIF4G3, EVI2A, CYFIP2, KMT5B, ZBTB1, CCR1, CAB39, SYNJ1, ZMYM4, PRKACB, PLEK, RAB30, FGL2, GIMAP6, UBXN7, PIK3CB, RALGAPB, STX6,
IPCEF1, NPAT, STK39, SMAP2, IRF4, LCP2, MYO5A, MKLN1, NR2C2, GCOM1, FBXL3, GTF2A1, ZFP3, FLI1, RMND5A, ZNF654, RNF169, VAPB, ZBTB33, GIMAP8, FRYL, ZNF106, KLHL8, ZNF318, PAN3,
C1orf162, MPEG1, BIVM-ERCC5, CYTIP, ERG, SETD3, USP24, AFF1, GNA13, GIMAP7, HECA, APBB1IP, VIRMA, EVI2B, P2RY13, MORC3, GIMAP4, ETS1, CDYL, GABPA, BTK, RP11-206L10.8, SHOC2, MTPN, AL109923.1,
TFEC, ARHGDIB, TCF20, NEK1, PIGCP1, MAP3K5, IKZF1, GRK3, TIPE2, SGMS1, VPS50, MARF1, DENND4C, MKRN1, OSBPL11, PRKCB, RANBP9, MED1, ZNF81, KCTD20, SENP1, FOXN2, C19orf38, LYN, TLR4,
SEC24B, STK17B, TRAK2, EMB, USP34, ANO2, DIAPH1, CX3CR1, CASC3, MEF2A, IQGAP1, BIN2, CALHM6, TBX21, NCF2, ADAR, ABI1, MPP7, CD48, MAN1A2, ARHGAP25, ZNF845, ATP7A, FYB1, WASHC5,
CST7, ARID2, RASA2, UBR5, ITGA4, GOLGA1, COMMD3-BMI1, TMEM71, RASSF3, FBXW7, NCOA1, PREX1, MAPRE2, CCSER2, MNDA, H4C13, PPM1A, DOCK2, LY86, UBE2Q2, WWP1, ZFAND4, DCAF12, USP12, YY1AP1
